TP-030-1
Homo sapiens, Probes & Drugs

Targets (288):
- CSNK2A2: biochemical pActivity 6.0
- MAPK3: biochemical pActivity 6.0
- PAK6: biochemical pActivity 6.0
- TGFBR1: biochemical pActivity 6.0
- CASK: biochemical pActivity 6.0
- EGFR: biochemical pActivity 6.0
- MAP3K20: biochemical pActivity 6.0
- PLK4: biochemical pActivity 6.0
- STK32B: biochemical pActivity 6.0
- GRK5: biochemical pActivity 6.0
- MAPKAPK5: biochemical pActivity 6.0
- BMP2K: biochemical pActivity 6.0
- EPHA6: biochemical pActivity 6.0
- MAPK10: biochemical pActivity 6.0
- MAPK12: biochemical pActivity 6.0
- CSNK1E: biochemical pActivity 6.0
- NEK3: biochemical pActivity 6.0
- DMPK: biochemical pActivity 6.0
- LCK: biochemical pActivity 6.0
- WEE2: biochemical pActivity 6.0
- PDGFRB: biochemical pActivity 6.0
- MASTL: biochemical pActivity 6.0
- NTRK1 (neurotrophic receptor tyrosine kinase 1): biochemical pActivity 6.0
- PRKCB: biochemical pActivity 6.0
- WEE1 (WEE1 G2 checkpoint kinase): biochemical pActivity 6.0
- MARK2 (microtubule affinity regulating kinase 2): biochemical pActivity 6.0
- EPHA1: biochemical pActivity 6.0
- PAK5 (p21 (RAC1) activated kinase 5): biochemical pActivity 6.0
- FGR: biochemical pActivity 6.0
- EIF2AK4: biochemical pActivity 6.0
- BMPR2: biochemical pActivity 6.0
- VRK2: biochemical pActivity 6.0
- ERBB4: biochemical pActivity 6.0
- NEK9: biochemical pActivity 6.0
- DAPK2: biochemical pActivity 6.0
- PSKH1: biochemical pActivity 6.0
- PIK3CA (phosphatidylinositol-4,5-bisphosphate 3-kinase catalytic subunit alpha): biochemical pActivity 6.0
- MAPK8: biochemical pActivity 6.0
- PLK3: biochemical pActivity 6.0
- FER: biochemical pActivity 6.0
- SIK1: biochemical pActivity 6.0
- MAP3K14: biochemical pActivity 6.0
- IGF1R: biochemical pActivity 6.0
- CLK3: biochemical pActivity 6.0
- RIOK2: biochemical pActivity 6.0
- INSRR: biochemical pActivity 6.0
- BUB1: biochemical pActivity 6.0
- CILK1: biochemical pActivity 6.0
- ULK2: biochemical pActivity 6.0
- ERN1: biochemical pActivity 6.0
- SRPK1: biochemical pActivity 6.0
- CHUK: biochemical pActivity 6.0
- NEK11: biochemical pActivity 6.0
- MAPK15: biochemical pActivity 6.0
- GAK: biochemical pActivity 6.0
- CSF1R: biochemical pActivity 6.0
- CDC42BPA: biochemical pActivity 6.0
- BMPR1A: biochemical pActivity 6.0
- PKN2: biochemical pActivity 6.0
- FES: biochemical pActivity 6.0
- IRAK4: biochemical pActivity 6.0
- TXK: biochemical pActivity 6.0
- FLT3: biochemical pActivity 6.0
- MAPKAPK2: biochemical pActivity 6.0
- EIF2AK3: biochemical pActivity 6.0
- PRKACA: biochemical pActivity 6.0
- MAPK6: biochemical pActivity 6.0
- PRKCD: biochemical pActivity 6.0
- FRK: biochemical pActivity 6.0
- SGK3: biochemical pActivity 6.0
- FGFR3: biochemical pActivity 6.0
- CDK12: biochemical pActivity 6.0
- ACVR1: biochemical pActivity 6.0
- ANKK1: biochemical pActivity 6.0
- ABL1: biochemical pActivity 6.0
- MLKL: biochemical pActivity 6.0
- AURKA: biochemical pActivity 6.0
- IRAK3: biochemical pActivity 6.0
- MYO3B: biochemical pActivity 6.0
- OXSR1: biochemical pActivity 6.0
- JAK3: biochemical pActivity 6.0
- NEK1: biochemical pActivity 6.0
- PRKX: biochemical pActivity 6.0
- RPS6KB1: biochemical pActivity 6.0
- CAMK1G (calcium/calmodulin dependent protein kinase IG): biochemical pActivity 6.0
- MAST1: biochemical pActivity 6.0
- PTK2B: biochemical pActivity 6.0
- SIK2: biochemical pActivity 6.0
- CLK1: biochemical pActivity 6.0
- PRKAA2: biochemical pActivity 6.0
- NEK8 (NIMA related kinase 8): biochemical pActivity 6.0
- SLK: biochemical pActivity 6.0
- STK32A: biochemical pActivity 6.0
- RIPK1: inhibitor; biochemical pActivity 8.41; cellular pActivity 7.74
- BRDT: biochemical pActivity 6.0
- ROCK1 (Rho associated coiled-coil containing protein kinase 1): biochemical pActivity 6.0
- EPHB3: biochemical pActivity 6.0
- MAPK9: biochemical pActivity 6.0
- MAP3K11: biochemical pActivity 6.0
- MAP3K9: biochemical pActivity 6.0
- SGK2: biochemical pActivity 6.0
- EIF2AK2: biochemical pActivity 6.0
- TLK1 (tousled like kinase 1): biochemical pActivity 6.0
- MARK3 (microtubule affinity regulating kinase 3): biochemical pActivity 6.0
- CSNK1D: biochemical pActivity 6.0
- MELK: biochemical pActivity 6.0
- GRK3: biochemical pActivity 6.0
- LATS1: biochemical pActivity 6.0
- INSR: biochemical pActivity 6.0
- HIPK1: biochemical pActivity 6.0
- BMPR1B: biochemical pActivity 6.0
- MAPK14 (mitogen-activated protein kinase 14): biochemical pActivity 6.0
- CSK: biochemical pActivity 6.0
- CDK9: biochemical pActivity 6.0
- PIM3: biochemical pActivity 6.0
- MAP3K13: biochemical pActivity 6.0
- LIMK1: biochemical pActivity 6.0
- PRKCQ (protein kinase C theta): biochemical pActivity 6.0
- SBK3: biochemical pActivity 6.0
- MARK1: biochemical pActivity 6.0
- TGFBR2: biochemical pActivity 6.0
- LIMK2: biochemical pActivity 6.0
- CDK1: biochemical pActivity 6.0
- TAOK3: biochemical pActivity 6.0
- GRK6: biochemical pActivity 6.0
- MAPK11: biochemical pActivity 6.0
- EPHA3: biochemical pActivity 6.0
- PRKCZ (protein kinase C zeta): biochemical pActivity 6.0
- MAP3K7: biochemical pActivity 6.0
- MYLK3: biochemical pActivity 6.0
- TNNI3K: biochemical pActivity 6.0
- CDC7: biochemical pActivity 6.0
- PRKACB: biochemical pActivity 6.0
- PAK4: biochemical pActivity 6.0
- CDK5: biochemical pActivity 6.0
- BRAF: biochemical pActivity 6.0
- TNK1: biochemical pActivity 6.0
- SRPK2: biochemical pActivity 6.0
- STRADA (STE20 related adaptor alpha): biochemical pActivity 6.0
- ACVR2A: biochemical pActivity 6.0
- CDK7: biochemical pActivity 6.0
- PIK3CD: biochemical pActivity 6.0
- PKN1: biochemical pActivity 6.0
- AXL: biochemical pActivity 6.0
- NLK: biochemical pActivity 6.0
- PIM2: biochemical pActivity 6.0
- DAPK3: biochemical pActivity 6.0
- HUNK: biochemical pActivity 6.0
- ROS1: biochemical pActivity 6.0
- EPHB2: biochemical pActivity 6.0
- MAP3K12: biochemical pActivity 6.0
- PLK1: biochemical pActivity 6.0
- SYK: biochemical pActivity 6.0
- NEK5: biochemical pActivity 6.0
- BLK: biochemical pActivity 6.0
- PRKD1: biochemical pActivity 6.0
- RPS6KA4: biochemical pActivity 6.0
- BTK (Bruton tyrosine kinase): biochemical pActivity 6.0
- SIK3: biochemical pActivity 6.0
- CDK11A: biochemical pActivity 6.0
- MAP2K1: biochemical pActivity 6.0
- HIPK4: biochemical pActivity 6.0
- STK33: biochemical pActivity 6.0
- FGFR4: biochemical pActivity 6.0
- EPHB4: biochemical pActivity 6.0
- PTK6: biochemical pActivity 6.0
- RIPK2: biochemical pActivity 6.0
- BMX: biochemical pActivity 6.0
- CAMK4: biochemical pActivity 6.0
- PRKCE: biochemical pActivity 6.0
- DYRK1B: biochemical pActivity 6.0
- PIM1: biochemical pActivity 6.0
- PIK3CB: biochemical pActivity 6.0
- PRKG2: biochemical pActivity 6.0
- KDR: biochemical pActivity 6.0
- SRPK3: biochemical pActivity 6.0
- TNIK: biochemical pActivity 6.0
- EPHA8: biochemical pActivity 6.0
- LTK: biochemical pActivity 6.0
- RPS6KA1: biochemical pActivity 6.0
- STK39: biochemical pActivity 6.0
- PRKD3: biochemical pActivity 6.0
- GRK2: biochemical pActivity 6.0
- GABRA1: biochemical pActivity 6.43
- GRK1: biochemical pActivity 6.0
- NUAK1: biochemical pActivity 6.0
- MAST4: biochemical pActivity 6.0
- PINK1: biochemical pActivity 6.0
- DYRK2: biochemical pActivity 6.0
- PRKACG: biochemical pActivity 6.0
- STK3: biochemical pActivity 6.0
- DYRK4: biochemical pActivity 6.0
- PRKCH: biochemical pActivity 6.0
- SRMS: biochemical pActivity 6.0
- CDK16: biochemical pActivity 6.0
- DYRK1A: biochemical pActivity 6.0
- CDK2: biochemical pActivity 6.0
- RPS6KA2: biochemical pActivity 6.0
- CSNK1G3: biochemical pActivity 6.0
- BRSK1 (BR serine/threonine kinase 1): biochemical pActivity 6.0
- MAP3K5: biochemical pActivity 6.0
- ULK3: biochemical pActivity 6.0
- ROCK2: biochemical pActivity 6.0
- EPHB1: biochemical pActivity 6.0
- KIT: biochemical pActivity 6.0
- CDK6: biochemical pActivity 6.0
- EIF2AK1: biochemical pActivity 6.0
- VRK1: biochemical pActivity 6.0
- AURKB: biochemical pActivity 6.0
- NUAK2: biochemical pActivity 6.0
- MAPK4: biochemical pActivity 6.0
- MAPK1: biochemical pActivity 6.0
- CSNK1G2: biochemical pActivity 6.0
- TNK2: biochemical pActivity 6.0
- CLK2: biochemical pActivity 6.0
- TESK2: biochemical pActivity 6.0
- PRKCA: biochemical pActivity 6.0
- CSNK1G1: biochemical pActivity 6.0
- STK4: biochemical pActivity 6.0
- MAP2K6: biochemical pActivity 6.0
- ACVRL1: biochemical pActivity 6.0
- CDK18: biochemical pActivity 6.0
- PDPK1: biochemical pActivity 6.0
- HCK: biochemical pActivity 6.0
- ALK: biochemical pActivity 6.0
- STK26: biochemical pActivity 6.0
- DAPK1 (death associated protein kinase 1): biochemical pActivity 6.0
- TBK1: biochemical pActivity 6.0
- PRKAA1: biochemical pActivity 6.0
- CDK13: biochemical pActivity 6.0
- MAP4K1 (mitogen-activated protein kinase kinase kinase kinase 1): biochemical pActivity 6.0
- CIT: biochemical pActivity 6.0
- TYK2: biochemical pActivity 6.0
- CDK14: biochemical pActivity 6.0
- EPHA5: biochemical pActivity 6.0
- MAP4K4: biochemical pActivity 6.0
- RPS6KA6: biochemical pActivity 6.0
- PASK: biochemical pActivity 6.0
- TSSK1B (testis specific serine kinase 1B): biochemical pActivity 6.0
- CDK8: biochemical pActivity 6.0
- ABL2: biochemical pActivity 6.0
- CSNK1A1: biochemical pActivity 6.0
- CDK17: biochemical pActivity 6.0
- RIPK3 (receptor interacting serine/threonine kinase 3): biochemical pActivity 6.0
- STK24: biochemical pActivity 6.0
- FLT1: biochemical pActivity 6.0
- AKT2: biochemical pActivity 6.0
- TEC: biochemical pActivity 6.0
- ITK: biochemical pActivity 6.0
- SBK1: biochemical pActivity 6.0
- PRKCI: biochemical pActivity 6.0
- CHEK1: biochemical pActivity 6.0
- EPHA4: biochemical pActivity 6.0
- MAP4K5: biochemical pActivity 6.0
- GRK4: biochemical pActivity 6.0
- CHEK2: biochemical pActivity 6.0
- CSNK1A1L: biochemical pActivity 6.0
- CDK3: biochemical pActivity 6.0
- GSK3B: biochemical pActivity 6.0
- PHKG1: biochemical pActivity 6.0
- DCLK3: biochemical pActivity 6.0
- CLK4: biochemical pActivity 6.0
- IKBKE: biochemical pActivity 6.0
- PRKD2: biochemical pActivity 6.0
- RPS6KA5: biochemical pActivity 6.0
- BRD4: biochemical pActivity 6.0
- GCK: biochemical pActivity 6.0
- STK32C: biochemical pActivity 6.0
- TAOK2: biochemical pActivity 6.0
- MUSK: biochemical pActivity 6.0
- MYLK2: biochemical pActivity 6.0
- MYLK: biochemical pActivity 6.0
- MAPK13: biochemical pActivity 6.0
- NEK2: biochemical pActivity 6.0
- MERTK: biochemical pActivity 6.0
- IKBKB: biochemical pActivity 6.0
- FLT4: biochemical pActivity 6.0
- MAST3: biochemical pActivity 6.0
- CSNK2A1: biochemical pActivity 6.0
- AKT3: biochemical pActivity 6.0
- HIPK2: biochemical pActivity 6.0
- NTRK3: biochemical pActivity 6.0
- ULK1: biochemical pActivity 6.0
- PNCK (pregnancy up-regulated nonubiquitous CaM kinase): biochemical pActivity 6.0
- MYLK4: biochemical pActivity 6.0
- CDK4: biochemical pActivity 6.0
- LATS2: biochemical pActivity 6.0
- EPHA7: biochemical pActivity 6.0
